GAD Gene-Disease Associations
Organism: Homo sapiens
Source: Harmonizome
Gene-disease associations curated from genetic association studies

FASLG, TGFB1, TNF (chronic idiopathic neutropenia; disease cluster belonging to disease group hematological (Genetic Association Database))
HLA-DRB1 (anemia, aplastic; fanconi syndrome;; disease cluster belonging to disease group hematological (Genetic Association Database))
CISH (bacteremia; malaria; tuberculosis; disease cluster belonging to disease group infection (Genetic Association Database))
APOE (fam hyperbetalipoproteinaemia; hyperlipidemia, familial combined; hyperlipoproteinemia type ii; hypertriglyceridemia; mixed hyperlipidemia; disease cluster belonging to disease group metabolic (Genetic Association Database))
FABP2 (increased fatty acid binding increased fat oxidation and insulin resistance; disease cluster belonging to disease group metabolic (Genetic Association Database))
F2, F5 (fetal growth retardation; hellp syndrome; intrauterine growth retardation; pregnancy complications, hematologic; thrombosis; disease cluster belonging to disease group unknown (Genetic Association Database))
APC (adenomatous polyposis coli; fibromatosis, abdominal; disease cluster belonging to disease group cancer (Genetic Association Database))
BRCA1, BRCA2 (ovarian neoplasm; ovarian neoplasms; peritoneal neoplasms; disease cluster belonging to disease group cancer (Genetic Association Database))
SLC6A2 (norepinephrine-transporter deficiency; disease cluster belonging to disease group other (Genetic Association Database))
CYP1A1, GSTM1 (colorectal cancer; esophageal cancer; disease cluster belonging to disease group cancer (Genetic Association Database))
FGA, FGG (aalpha and gamma fibrinogen plasma levels; disease cluster belonging to disease group other (Genetic Association Database))
FCGR2A (acute coronary syndrome; cardiovascular diseases; coronary artery disease;; disease cluster belonging to disease group cardiovascular (Genetic Association Database))
IL23R (sjogren's syndrome; spondylitis, ankylosing; disease cluster belonging to disease group immune (Genetic Association Database))
UGT1A1 (ovarian neoplasms; uterine cervical neoplasms; disease cluster belonging to disease group cancer (Genetic Association Database))
AGT, F5, MTHFR (hemorrhage; placenta diseases; premature birth; thrombophilia; disease cluster belonging to disease group cardiovascular (Genetic Association Database))
ERCC2 (carcinoma, basal cell; carcinoma, squamous cell; neoplasms, second primary; skin basal cell carcinoma; skin neoplasms; squamous cell carcinoma; disease cluster belonging to disease group cancer (Genetic Association Database))
COMT, HTR2A, SLC6A4 (alcoholism; heroin dependence; disease cluster belonging to disease group chemdependency (Genetic Association Database))
GABRA2 (alcoholism; marijuana abuse; disease cluster belonging to disease group chemdependency (Genetic Association Database))
CXCL8 (adenocarcinoma; gastritis, atrophic; helicobacter infections; metaplasia; stomach neoplasms; disease cluster belonging to disease group cancer (Genetic Association Database))
MTHFR (plasma homocysteine level; disease cluster belonging to disease group metabolic (Genetic Association Database))
ADRA2B (glucose tolerance; insulin; blood pressure; body weight; c-peptide; hba1c; disease cluster belonging to disease group metabolic (Genetic Association Database))
GJB2 (hearing loss, sensorineural; keratoderma, palmoplantar; palmoplantar keratosis; sensorineural hearing loss; syndrome; disease cluster belonging to disease group unknown (Genetic Association Database))
MBL2 (recurrence; respiratory tract infections; disease cluster belonging to disease group unknown (Genetic Association Database))
MTRR (late-onset vascular disease; disease cluster belonging to disease group other (Genetic Association Database))
MTHFR (dna damage; embryo loss; hyperhomocysteinemia; recurrence; disease cluster belonging to disease group other (Genetic Association Database))
SFTPA1 (respiratory-distress syndrome; disease cluster belonging to disease group unknown (Genetic Association Database))
AGER, RASSF1, TMSB4X, TP53, VEGFA, XRCC1 (non-small cell lung cancer)
CCR2 (reduced coronary artery calcification; disease cluster belonging to disease group other (Genetic Association Database))
TP63 (proliferative potential of keratinocytes; disease cluster belonging to disease group other (Genetic Association Database))
ADORA2A, DRD2 (caffeine-induced anxiety.; disease cluster belonging to disease group psych (Genetic Association Database))
